Organism: Homo sapiens
Source: DGIdb

Targets (4):
- JAK3 (Janus kinase 3): inhibitor; GuideToPharmacology
- JAK1 (Janus kinase 1): inhibitor; GuideToPharmacology
- JAK2 (Janus kinase 2): inhibitor; GuideToPharmacology
- TYK2 (tyrosine kinase 2): inhibitor; GuideToPharmacology

Compound: JAK3 INHIBITOR 32
